Organism: Homo sapiens
Source: Harmonizome

PMC2787898__F1: IRF3, MYD88, TIRAP, TLR4, TRAF6
  TRIF-dependent signaling pathway is not required for acute cerebral ischemia/reperfusion injury in mice (Pathway Figure Optical Character Recognition, )
PMC126171__F5: CDK2, CDK4, CDK6
  Different telomere damage signaling pathways in human and mouse cells (Pathway Figure Optical Character Recognition, )
PMC2943518__F7: LITAF, PTP4A3, TLR2, TLR4
  Diagram of a putative LPS-induced PTP/LITAF/TNF signaling pathway (Pathway Figure Optical Character Recognition, )
PMC2725945__F1: SMO, SPOP, SUFU
  Stabilization, degradation, and activation of the Ci/Gli proteins by the Hh signaling pathway (Pathway Figure Optical Character Recognition, )
PMC14940__F10: GAB1, HGF, VAV2
  A signaling pathway of c-Met for cell scattering (Pathway Figure Optical Character Recognition, )
PMC2788007__F1: C1R, C2, C5
  Simplified representation of the complement cascade (Pathway Figure Optical Character Recognition, )
PMC2957678__F1: HMGB1, MDM2, MYC, PTEN
  Schematic view of HMGB1 signal transduction (Pathway Figure Optical Character Recognition, )
PMC2574011__F1: FOXP3, LAT, LCK, ORAI1
  Store-operated Ca2+ entry in T cells (Pathway Figure Optical Character Recognition, )
PMC2731675__F3: BCR, CD40, GC, PC
  FOLLICULAR HELPER T CELLS: LINEAGE AND LOCATION (Pathway Figure Optical Character Recognition, )
PMC3096022__F1: FASN, HMGCR, SCD
  Biochemical pathways leading to the synthesis of TAG and cholesterol (Pathway Figure Optical Character Recognition, )
PMC3047086__F9: ATF2, FOS, JUN, KEAP1, MAF, VDR
  Suggested modes of the involvement of Nrf2/ARE in the regulation of AML cell differentiation (Pathway Figure Optical Character Recognition, )
PMC3047044__F1: BRAF, EGF, EGFR, GRB2, TGFA
  Simplified schematic version of the epidermal growth factor receptor (EGFR) signaling cascade (Pathway Figure Optical Character Recognition, )
PMC2885703__F11: BAX, GSK3B, PTEN, CCN4
  WNT1-Inducible Signaling Pathway Protein-1 Activates Diverse Cell Survival Pathways and Blocks Doxorubicin-induced Cardiomyocyte Death (Pathway Figure Optical Character Recognition, )
PMC2695822__F10: GH1, MTCH2, NTS, PALLD, TP53, WARS1
  Display of genes with high expression in CT embryos (Pathway Figure Optical Character Recognition, )
PMC3082642__F3: ATR, HERPUD1, JUN
  HBOT affects gene expression in the Nrf2 Pathway (Pathway Figure Optical Character Recognition, )
PMC1913583__F1: AS3MT, GSTO1, MTHFR
  The methionine and folic acid cycles and the metabolic pathway of arsenic (Pathway Figure Optical Character Recognition, )
PMC3081924__F10: MDM2, PML, SENP2
  Model for SENP2-mediated modulation of Mdm2 in regulating p53 (Pathway Figure Optical Character Recognition, )
PMC1964795__F5: BAD, BAX, MDM2, RHEB, TSC1, TSC2
  INHIBITION OF MAPK AND STIMULATION OF AKT KINASE SIGNALING PATHWAYS: TWO APPROACHES WITH THERAPEUTIC POTENTIAL IN THE TREATMENT OF NEURODEGENERATIVE DISEASE (Pathway Figure Optical Character Recognition, )
PMC2480606__F2: BAX, BCL3, YY1
  NFKB pathway in skeletal muscles (Pathway Figure Optical Character Recognition, )
PMC2474943__F4: ATF2, HSF1, SMAD4
  Points of action of flavonoids within JNK pathway (Pathway Figure Optical Character Recognition, )
PMC3025761__F1: DDB1, PCNA, RBX1, SKP1
  Schematic illustration of the various steps involved in the ubiquitin proteasome pathway and general architecture of the cullin 1 (CRL1) and cullin 4 (CRL4)-based E3 ubiquitin ligases (Pathway Figure Optical Character Recognition, )
PMC2657416__F6: ABI1, ABI2, BAK1, BIN2
  A proposed model for the effect of ABA on BR signaling outputs (Pathway Figure Optical Character Recognition, )
PMC2097959__F2: EGFR, GAB1, GRB2, MTOR, PDK1
  INTEGRATING RADIOTHERAPY WITH EGFR ANTAGONISTS AND OTHER MOLECULAR THERAPEUTICS FOR THE TREATMENT OF HEAD AND NECK CANCER (Pathway Figure Optical Character Recognition, )
PMC3161872__F1: FADD, TNF, TRADD, TRAF2
  Summary of TNFR signalling (Pathway Figure Optical Character Recognition, )
PMC2645908__F5: MCM2, MCM3, MCM4, MCM5, MCM6, MCM7
  Model showing RBR3 role in the RBR/E2F pathway controlling the expression of MCM2-7 genes, DNA replication, and cell transformation (Pathway Figure Optical Character Recognition, )
PMC1449579__F5: PCNA, POLG, RAD18
  F igure 5.– (Pathway Figure Optical Character Recognition, )
PMC1323499__F1: IRF3, MYD88, TLR3, TLR4, TLR7
  New Approaches to Vaccine Adjuvants: Inhibiting the Inhibitor (Pathway Figure Optical Character Recognition, )
PMC2994272__F8: MTOR, PTEN, TSC1, TSC2
  Carnosol in human prostate cancer PC3 cell line (Pathway Figure Optical Character Recognition, )
PMC3119514__F6: ICAM1, MMP9, SP1, TBP, TRAF1
  RNA polymerase II transcription complex (Pathway Figure Optical Character Recognition, )
PMC1952644__F1: EGFR, GRK5, GRK6, HBEGF, PLN, SRC
  Alternative signaling: cardiomyocyte B1-adrenergic receptors signal through EGFRs (Pathway Figure Optical Character Recognition, )

Collection: PFOCR Pathway Figure Associations 2023
